Organism: Homo sapiens
Source: Enrichr library Rare Diseases AutoRIF Gene Lists
Set type: genes associated with a disease
Resource: https://amp.pharm.mssm.edu/geneshot/

Genes (27):
ABO, ALK, ALOX5, AVIL, BRAF, CD34, CD4, CEACAM5, CHGA, CHIA, CIC, COIL, CYBB, DLST, GATA3, GK, HCK, HP, IDE, KIT, MYOD1, NOS3, PDGFRB, RHO, SCT,
SYP, UMOD

Gene list: Eosinophilic cystitis
